PMC5776968 F5
Homo sapiens, Enrichr library PFOCR Pathways 2023

Study: PMC5776968
Set type: genes read from a pathway figure of a published paper
Resource: https://pfocr.wikipathways.org/

Genes (13):
- IRF3 (interferon regulatory factor 3)
- CASP1 (caspase 1)
- BCR (BCR activator of RhoGEF and GTPase)
- TLR9 (toll like receptor 9)
- MYD88 (MYD88 innate immune signal transduction adaptor)
- MAVS (mitochondrial antiviral signaling protein)
- AIM2 (absent in melanoma 2)
- BTK (Bruton tyrosine kinase)
- TBK1 (TANK binding kinase 1)
- SYK (spleen associated tyrosine kinase)
- TNF (tumor necrosis factor)
- IRF7 (interferon regulatory factor 7)
- CGAS (cyclic GMP-AMP synthase)
